Organism: Homo sapiens
Source: Alliance of Genome Resources disease annotations
Evidence codes: IEP expression pattern

Associated genes (1):
- PTH (parathyroid hormone): marker, IEP PMID:18480316

Disease: renal osteodystrophy
Decalcification of bone or abnormal bone development due to chronic KIDNEY DISEASES, in which 1,25-DIHYDROXYVITAMIN D3 synthesis by the kidneys is impaired, leading to reduced negative feedback on PARATHYROID HORMONE. The resulting SECONDARY HYPERPARATHYROIDISM eventually leads to bone disorders.
Identifier: DOID:13068
Synonyms: Chronic kidney disease-mineral and bone disorder; CKD-MBD; renal osteodystrophies; renal rickets
Parent terms: is a rickets; is a secondary hyperparathyroidism; is a kidney disease
